Cell type: cervical dorsal root ganglion Piezo2 neuron, peripheral nervous system
Species: Homo sapiens
Database: Human Reference Atlas ASCT+B tables
Located in: Cervical dorsal root ganglion
Organ: peripheral nervous system
References: Rostock (2018) https://doi.org/10.1016/j.neuroscience.2017.11.047; https://doi.org/10.1016/j.neuroscience.2017.11.047; Haberberger (2019) https://doi.org/10.3389/fncel.2019.00271; https://doi.org/10.3389/fncel.2019.002711

Protein markers (1):
- PIEZO2 (piezo type mechanosensitive ion channel component 2)
